Epithelial cells, Kidney
Mus musculus, singleCellBase

Subtypes: Ductal epithelial cells; Glomerular parietal epithelial cells; Kidney loop of henle epithelial cells; Parietal epithelial cells; Tubular epithelial cells
Papers: Murine single-cell RNA-seq reveals cell-identity- and tissue-specific trajectories of aging | Molecular detection of maturation stages in the developing kidney | Cell profiling of mouse acute kidney injury reveals conserved cellular responses to injury | Only Hyperuricemia with Crystalluria, but not Asymptomatic Hyperuricemia, Drives Progression of Chronic Kidney Disease
Tissue: Kidney

Markers, PMID 31754020 (1):
- Slc12a3 (solute carrier family 12, member 3)

Markers, PMID 33197428 (1):
Cldn1

Markers, PMID 31754020 (6):
Epcam, Ppp1r1a, Scnn1a, Slc12a1, Sostdc1, Umod

Markers, PMID 32571916 (1):
- Ncam1 (neural cell adhesion molecule 1)

Markers, PMID 32938648 (3):
- Acta2 (actin alpha 2, smooth muscle, aorta)
- Lta (lymphotoxin A)
- Umod (uromodulin)
